Organism: Homo sapiens
Source: ChEA3 tissue library, lymphatic
Content: genes co-expressed with the factor in samples of this tissue

Co-expressed genes (300):
STIL GTSE1 KIF18B BUB1 HJURP NUSAP1 ESPL1 CKAP2L CCNB2 KIF23 CDCA8 RACGAP1 FBXO5 BUB1B AURKB KIF24 TPX2 ARHGAP11A KIFC1 CDC6 KIF4A CDC20 NCAPH MCM10 CCNA2
CDCA5 SKA3 KNL1 ORC1 PLK1 ASF1B NEK2 FEN1 CHEK1 DEPDC1B FANCI NCAPD2 DTL MKI67 CDCA2 KIF2C UBE2C PLK4 DLGAP5 CDC25C POLQ CDCA3 EME1 EXO1 KIF11
PCNA CIP2A CCNB1 CDK1 TOP2A RAD51AP1 KIF18A SUV39H2 TICRR BLM NDC80 KPNA2 ASPM ERCC6L CENPE RAD54L CDCA4 ECT2 ZWILCH E2F7 CIT ESCO2 MELK PARPBP NUF2
CENPI KIF15 CDC45 CDCA7 NCAPG2 KIF22 TRIP13 GINS2 POLE2 FOXM1 WDR62 SPDL1 TROAP HMMR SHCBP1 SGO2 CENPO PKMYT1 RAD51 TUBB CKAP2 SKA1 KIF14 DSCC1 BRCA1
HMGB2 RRM2 TK1 FAM111B DNA2 TTF2 ATAD5 WDHD1 ZWINT TCF19 MCM3 RFWD3 CEP55 MCM2 BIRC5 SMC4 PBK NCAPG HROB KIF20B SMC2 RUMY2 TYMS CENPP VRK1
CENPU KNSTRN RNASEH2A FIRRM BRIP1 HMGN2 MAD2L1 AURKA MTFR2 BYSL RUMY3 POLD3 DHFRP1 SPAG5 ZNF367 UBE2T TAF1B RFC5 WDR76 LIN54 TTK FANCG G3BP1 POLA2 ARL6IP6
KIF20A STMN1 CENPK CKAP5 ATAD2 ARHGAP19 MSH2 C21orf58 TOPBP1 GINS1 PPIL1 AC004381.6 ZGRF1 RRM1 PARP2 RP11-424C20.2 RBBP4 PRC1 CENPM ACTB CCDC15 POC1A TRAIP BORA PIMREG
MCM7 UBR7 SPC25 GAPDH RFC3 ANP32E TEDC2 E2F2 LRR1 AC243687.1 CEP20 SHMT2 ACTL6A SAE1 CDC7 PRR11 RUMY4 CCDC34 APOBEC3B THOC3 RUMY1 EZH2 EIF4EP2 SRPK1 TPGS2
RAD18 PTTG1 MCM5 CDT1 UHRF1 HASPIN CENPL BUB3 AHRR ACTG1 SPC24 DBF4 LBR HCFC1 RFC2 HNRNPC DARS2 CCNE2 POLD1 CHAF1B MTBP CFL1 LILRP2 PKM MCM4
USP1 NDC1 TMEM106C RAN POLH GMNN NRM DDIAS C5orf22 CCDC138 CHAF1A XRCC5 RBBP8 TRIM59 IKZF4 POLR3C CPAP UCHL5 CEP85 MCM6 BRCA2 DTYMK PFAS ETV7 RBL1
CSE1L HPS3 PPIA RDM1 NEIL3 RNF4 DSN1 DDX12P FANCD2 INTS7 NCR2 AUNIP CDC25A DCLRE1B SMC1A TP53 G2E3 DCPH1 AC254944.1 ANLN CENPS-CORT NUP62 HPRT1 NONO PSAT1
EYA3 TOE1 RPAP3 CENPF CEP152 FANCA RIOK3 C4orf46 BUD13 RIBC2 ENO1 TPMT EFTUD2 CASP3 INCENP DNMT1 CDK6 IMMT LASP1 YARS1 DPF2 SOS1 HNRNPK SPRED2 GMPS

Transcription factor: E2F8 (E2F transcription factor 8)
